PD134191
Homo sapiens, Probes & Drugs

Targets (10):
- PRKCE (protein kinase C epsilon): biochemical pActivity 7.79
- PRKCB (protein kinase C beta): biochemical pActivity 7.79
- MAP3K11 (mitogen-activated protein kinase kinase kinase 11): cellular pActivity 7.7
- PRKCH (protein kinase C eta): biochemical pActivity 7.79
- PRKCA (protein kinase C alpha): biochemical pActivity 7.79
- PRKCQ (protein kinase C theta): biochemical pActivity 7.79
- PRKCG (protein kinase C gamma): biochemical pActivity 7.79
- PAK1 (p21 (RAC1) activated kinase 1): biochemical pActivity 6.0
- PRKCD (protein kinase C delta): biochemical pActivity 7.79
- PRKCZ (protein kinase C zeta): biochemical pActivity 7.79
